# 2-hydroxy-ATP hydrolase activity

Organism: Homo sapiens
Source: Gene Ontology annotations
Aspect: molecular function
Evidence codes: IDA direct assay; IEA electronic annotation

Catalysis of the reaction: 2-hydroxy-ATP + H2O = 2-hydroxy-AMP + H+ + diphosphate.

Genes annotated directly (1):
- NUDT1 (nudix hydrolase 1): enables, IDA PMID:11139615; IEA

Identifier: GO:0106377
Parent terms: is a nucleoside triphosphate diphosphatase activity
